Organism: Homo sapiens
Source: Enrichr library Rummagene kinases
Set type: gene sets mined from supplementary tables of open-access papers
Resource: https://rummagene.com/

Genes (353):
AGBL1, AKAP12, AKR1B1, AKR1C1, AKR1C2, AKR1C3, AKR1C4, ALDH3A1, ALDH3A2, ALDOC, ALG5, ALPG, ALPI, ALPP, APOBEC3B, APOBEC3D, APOBEC3F, APOBEC3G, APOBEC3H, APOL1, APOL2, APOL3, APOL4, APOL6, APOLD1,
AQP1, AQP3, ARFGEF3, ARHGAP29, ARPC4, AVPI1, AXL, B3GALT1, BICC1, BNIP3, BNIP3L, BTBD19, C3, CA12, CA9, CAPZA1, CARNMT1, CAV1, CCDC107, CCDC92, CCL5, CCND3, CCNG1, CD9, CDCP1,
CDKN1A, CFB, CFD, CFH, CFHR1, CFHR2, CGA, CHAC1, CHORDC1, CIB1, CLIC3, CNP, COL12A1, COL7A1, COQ10A, CPA4, CPT1C, CREG2, CTSD, CTSL, CTSV, CTU2, CXCL10, CXCR4, CYP1B1,
CYSRT1, DAB2, DBNDD2, DCLK1, DGKI, DGKZ, DHRS3, DIO2, DKK3, DLX3, DNAAF3, DNM1, DPCD, DUSP6, EBP, EDA2R, ENDOG, ENO2, ENO3, ENTREP3, EPB41L4A, ERO1A, EVL, F2R, F2RL1,
FAM162A, FAM227A, FAM50A, FDXR, FGFR1, FIBCD1, FLCN, FN1, FNIP1, FOXP1, FSD1, FST, FSTL4, FTH1, G6PD, GBP1, GBP2, GBP3, GDA, GDF15, GDPGP1, GLG1, GREM1, GSTM1, GSTM2,
GSTM3, GSTM4, GSTM5, HAS2, HBEGF, HILPDA, HIVEP3, HPSE, HSPA5, HSPA8, HSPB8, HTRA1, ID3, IDH1, IFI27, IFI27L1, IFI27L2, IFIH1, IFIT1, IFIT1B, IFIT2, IFIT3, IFITM1, IFITM2, IFITM3,
IFNB1, IFRD2, IGFBP5, IGFBP7, IL7R, IMPDH1, INSR, IRF1, ISG15, ITGA11, ITGA5, ITGA6, JAK1, JUP, KCNAB2, KCNH5, KIAA0319, KITLG, KLRC2, KLRC4, KRCC1, KYNU, LAMB1, LASP1, LITAF,
LSM12, LTBP1, LUZP2, LY6D, LYPD3, LZTR1, MAP3K8, MARCHF9, MBNL3, ME1, MED16, MEX3A, MFAP2, MFF, MGP, MLLT6, MRFAP1, MRFAP1L1, MT1X, MT2A, MVP, MX1, MX2, MYBL2, NCF2,
NDRG1, NGF, NME4, NMI, NOC2L, NOP9, NPC2, NQO1, NR6A1, NREP, NT5DC2, NT5E, NUDT6, OAS1, OAS2, OASL, OCIAD2, ORAI2, OSGIN1, P4HA2, PAIP1, PAPSS2, PAQR7, PARP14, PCED1B,
PDGFA, PDK3, PES1, PGD, PGK1, PI16, PIR, PLA2R1, PLAT, PLK2, PLSCR3, PLSCR4, PMAIP1, PMEPA1, POLA2, PPP1CB, PPP1R14B, PRKCA, PROCR, PRSS1, PRSS2, PRSS23, PRSS3, PRSS3P2, PSAT1,
PSD3, PSMB4, PSMB9, PSMC3IP, PTBP2, PTDSS1, PTGR1, PTHLH, PTPRF, PTPRU, QKI, RAB3B, RABAC1, RBM14, RBM14-RBM4, RGL2, RGS16, RGS2, RHOF, RIGI, RNF208, RPS2, RPS27L, RPSA, RPSA2,
S100A10, S100A2, S100A3, SAMD9L, SCHIP1, SDC1, SEC61G, SERPINE2, SH3GL2, SHISAL1, SLC12A3, SLC25A37, SLC27A2, SLC27A5, SLC35F2, SLC3A2, SLC6A8, SLC71A1, SLC8B1, SLIT2, SLITRK5, SLPI, SMOC1, SNAI2, SORBS2,
SORT1, SPAG4, SPHK1, SPINK5, SUCNR1, SUCO, SYPL1, TAGLN, TALDO1, TBC1D8, TCEAL3, TCEAL5, TFAP2C, TGFA, TGFBI, TGFBR3, TGM1, TGM2, TMEM37, TMEM38A, TMPRSS3, TNFRSF11B, TNFSF15, TNPO1, TPBG,
TRIM16, TRIM16L, TRIM66, TRPS1, TSHZ1, TSKU, TTYH3, TUB, TUFT1, TVP23B, TVP23C, TVP23C-CDRT4, TXNRD1, UBQLN2, UCN2, UHMK1, USP18, USP22, USP41P, VIM, VMP1, VSIR, WDR54, ZNF124, ZNF136,
ZNF670, ZXDA, ZXDB

Gene list: PMC9661757-12964 2022 990 MOESM5 ESM.xls-table 5 RNA seq-Supplementary Table 5 The Differentially Expressed Genes In JAK1 Konckdown KLE Cells JAK1
Study: PMC9661757
